Relations of Homo sapiens DOK1 in curated interaction databases, through Pathway Commons

DOK1 interacts with ABL1 (BioGRID/HPRD) [PMID 9008161, 9822717, 10567556, 10688886, 11071635, 19823681 and 1 more]; ABL2 (BioGRID) [PMID 22974441]; ATG16L1 (BioGRID) [PMID 37689310]; BCR (BioGRID) [PMID 9822717]; CBLL1 (BioGRID) [PMID 22252131]; CCDC6 (BioGRID) [PMID 12087092]; CD28 (BioGRID) [PMID 9620604]; COLGALT2 (IntAct/BioGRID) [PMID 28514442, 33961781]; CRK (BioGRID) [PMID 22974441]; CRKL (IntAct/BioGRID/HPRD) [PMID 9822717, 11071635, 11553620, 25814554]; CSK (HPRD) [PMID 9221755]; DOK2 (BioGRID) [PMID 10822173]; DOK3 (IntAct/BioGRID) [PMID 25814554]; EGFR (IntAct/BioGRID) [PMID 24658140, 25402006, 31980649]; ERBB2 (IntAct/BioGRID) [PMID 16273093]; FES (HPRD) [PMID 11071635]; FGR (BioGRID/HPRD) [PMID 11071635, 22974441]; FYN (HPRD) [PMID 15345598]; GABARAPL1 (IntAct) [PMID 20562859]; GABARAPL2 (IntAct) [PMID 20562859]; GRB10 (HPRD) [PMID 11551902]; GRB2 (BioGRID) [PMID 15151996]; HCK (BioGRID/HPRD) [PMID 11071635]; INPP5D (BIND/BioGRID/HPRD) [PMID 10822173, 11071635, 15151996]; INSR (BioGRID/HPRD) [PMID 11551902].
DOK1 interacts with ITGB1 (BioGRID/HPRD) [PMID 12606711, 19843520]; ITGB2 (HPRD) [PMID 12606711]; ITGB3 (BioGRID/HPRD) [PMID 12606711, 19843520]; ITGB5 (HPRD) [PMID 12606711]; ITGB7 (BioGRID/HPRD) [PMID 12606711, 19843520]; ITK (BioGRID) [PMID 22974441]; KIT (BioGRID/HPRD) [PMID 11071635, 11825908]; LCK (HPRD) [PMID 10799545]; LYN (BioGRID/HPRD) [PMID 11071635, 11825908]; MAP1LC3B (IntAct) [PMID 20562859]; MAP4K4 (HPRD) [PMID 10669731]; NCK1 (BioGRID/HPRD) [PMID 11551902, 12087092, 22974441]; NCK2 (IntAct/BioGRID/HPRD) [PMID 9737977, 26186194, 28514442, 33961781]; NEK4 (IntAct/BioGRID) [PMID 25798074]; PCM1 (BioGRID) [PMID 12087092]; PIK3R1 (BioGRID) [PMID 11071635, 22974441]; PLCG1 (BioGRID/HPRD) [PMID 7536744, 11071635]; PTK6 (BioGRID) [PMID 22974441]; PTPN11 (IntAct) [PMID 15546884]; PTPN6 (HPRD) [PMID 10585470]; PTPRH (HPRD) [PMID 11278335]; RASA1 (BIND/BioGRID/HPRD) [PMID 9008161, 9478921, 9822717, 10640270, 10688886, 10799545 and 5 more]; RET (BioGRID/HPRD) [PMID 12087092]; RPS15 (IntAct) [PMID 31585087]; SH2D1A (IntAct/BioGRID/HPRD) [PMID 10852966].
DOK1 interacts with SHC1 (BioGRID/HPRD) [PMID 10822173, 11071635, 22974441]; SRC (BioGRID/HPRD) [PMID 11071635, 22974441]; SRMS (IntAct) [PMID 23822091]; TEC (BioGRID/HPRD) [PMID 10823839, 11071635, 11825908]; TLN1 (BioGRID) [PMID 19843520]; VAV1 (BioGRID) [PMID 22974441]; YES1 (BioGRID/HPRD) [PMID 11071635].